# Psittacosis

Organism: Homo sapiens
Source: Enrichr library Rare Diseases AutoRIF ARCHS4 Predictions
Set type: genes associated with a disease
Resource: https://amp.pharm.mssm.edu/geneshot/

Genes (200):
CASP5, IL10RB, ADAM8, DTX3L, SIRPA, OGFR, PLEKHO2, GRN, CTSS, SMAP2, NADK, PIK3R5, SHKBP1, FTL, IRF1, VSIR, ELF4, SELPLG, PIM3, SLC7A7, LSP1, LCP2, PARP12, MYO1F, IL10RA,
APOBR, TLR8, SUSD6, TMEM127, CD68, ADORA2A, STK40, ITM2B, RNF19B, ITGAX, IRF9, TNFRSF14, LILRB4, NPL, TNFAIP2, RPS6KA1, NAMPT, S100A11, MOB3C, TYMP, PLAUR, TGFB1, SIGLEC9, CD53, TYROBP,
FCGRT, TNFRSF1B, RIN3, LRP10, OAS1, RXRA, ELL, CCR5, EFHD2, CXCL16, LGALS9, TCIRG1, FURIN, GBP2, SH3BP1, LIMK2, AQP9, PRKCD, LILRB2, SECTM1, CD4, MGAT1, ANPEP, ZC3H12A, C5AR1,
HLA-B, TAP1, TRIM25, PPM1M, HLA-A, CSF2RB, PSAP, SPI1, C2, EHD1, LRRC25, SIGLEC1, MMP19, NFKB2, LITAF, SLC15A3, LCP1, PARP10, VASP, SLC43A2, FMNL1, LRG1, ANXA11, HELZ2, HCLS1,
MAP2K3, NOD2, HLA-E, NCF2, VAV1, HCK, PIK3AP1, IFI30, SQOR, ABTB1, FLVCR2, IL4R, NFKB1, ACSL1, TNIP1, TMBIM1, N4BP1, MAPKAPK2, NCF1, UNC93B1, AMPD3, TNFRSF1A, MVP, FGR, NFAM1,
ARAP1, ARRB2, THEMIS2, TRAF1, CYTH1, IL13RA1, RHOG, RNF149, TICAM1, C1QC, STXBP2, CYBA, AOAH, IL1RN, ARHGAP27, CHST15, STX11, ARPC4, IL17RA, MYD88, EMILIN2, GK, TLR2, PTAFR, LYN,
SOCS3, ARHGAP30, MX2, IL6R, IFNGR2, C3AR1, LILRA6, RELB, CLEC4E, GPSM3, CASP4, NCF1C, CYTH4, NCF4, ADGRE5, KCNQ1, CTSZ, MAN2B1, OSCAR, PTPN6, WAS, ZDHHC18, GMIP, ICAM1, DHX58,
PILRA, TOM1, RASSF5, NINJ1, SBNO2, HCAR2, CEBPB, TRIM21, GPR84, HLA-C, STAT6, MAPK13, NCF1B, CTSH, CCR1, LAPTM5, RIPK1, CCRL2, AP5B1, BCL3, MYO9B, LILRB3, PPP1R18, TNFSF10, ADGRE2
